Therapeutic Target Database, successful target

Drugs by highest clinical status
Approved: ABIRATERONE (modulator); Abiraterone acetate (modulator)
Phase 3: TAK-700 (modulator); TAVT-45
Phase 2: Seviteronel (inhibitor)
Phase 1/2: CFG920 (inhibitor)
Phase 1: DST-2970
Investigative: 1-(3-(4-chlorophenyl)propyl)-1H-imidazole (inhibitor); 1-(3,5-dibromobenzyl)-1H-imidazole (inhibitor); 1-(1-(4-thiophen-3-ylphenyl)ethyl)-1H-imidazole (inhibitor); 4'-(2-methyl-1-(pyridin-4-yl)propyl)biphenyl-3-ol (inhibitor); 1-((9H-Fluoren-2-yl)ethyl)-1H-imidazole (inhibitor); 1-(4-chlorobenzyl)-1H-imidazole (inhibitor); 1-(3,5-difluorobenzyl)-1H-imidazole (inhibitor); N-3-(4-bromophenyl)propyl imidazole (inhibitor); VN/107-1 (inhibitor); Rac-4'-(1-Imidazol-1-yl-propyl)-biphenyl-3,5-diol (inhibitor); 1-(1-Biphenyl-4-yl-2-methyl-propyl)-1H-imidazole (inhibitor); 4-[4-(6-methoxynaphthalen-2-yl)benzyl]pyridine (inhibitor); 2,3,4,5-Tetrafluoro-6-pentafluorophenylazo-phenol (inhibitor); 3-[(4'-Hydroxybiphenyl-4-yl)methyl]pyridine (inhibitor); 1-(3,5-dichlorobenzyl)-1H-imidazole (inhibitor); 1-(3,5-bis(trifluoromethyl)benzyl)-1H-imidazole (inhibitor); 1-(1-Biphenyl-4-yl-ethyl)-1H-imidazole (inhibitor); 1-(1-Biphenyl-4-yl-propyl)-1H-imidazole (inhibitor); 1-(3-phenylpropyl)-1H-imidazole (inhibitor); 1-(3,4-dichlorobenzyl)-1H-imidazole (inhibitor); 1-(1-(4-thiophen-3-yl-phenyl)propyl)-1Himidazole (inhibitor); ISOCONAZOLE (inhibitor); 3-fluoro-4'-(1-(pyridin-4-yl)propyl)biphenyl-4-ol (inhibitor); 1-(Bis-biphenyl-4-yl-methyl)-1H-imidazole (inhibitor); 6-(3-(pyridin-4-yl)phenyl)naphthalen-2-ol (inhibitor); ANG-3407 (inhibitor); 1-(1-Biphenyl-4-yl-2-phenyl-ethyl)-1H-imidazole (inhibitor); 1-((9H-Fluoren-2-yl)methyl)-1H-imidazole (inhibitor); 1-(4-methyl-benzyl)-1H-imidazole (inhibitor); Rac-4'-(1-Imidazol-1-yl-propyl)-biphenyl-3,4-diol (inhibitor); 4'-(Pyridin-4-ylmethyl)biphenyl-4-carboxamide (inhibitor); 1-(4-bromophenethyl)-1H-imidazole (inhibitor); Rac-4'-(1-Imidazol-1-yl-propyl)-biphenyl-3-ol (inhibitor); 1-(1-Biphenyl-4-yl-pentyl)-1H-imidazole (inhibitor); 4-((1H-imidazol-1-yl)methyl)phenol (inhibitor); 1-(1-Biphenyl-4-yl-3-methyl-butyl)-1H-imidazole (inhibitor); 1-(1-(Biphenyl-4-yl)allyl)-1H-imidazole (inhibitor); 1-(4-nitrobenzyl)-1H-imidazole (inhibitor); Rac-4'-(1-Imidazol-1-yl-propyl)-biphenyl-4-ol (inhibitor); 1-(1-Biphenyl-4-yl-butyl)-1H-imidazole (inhibitor); 4-[1-(4'-Methoxybiphenyl-4-yl)propyl]pyridine (inhibitor); 1-(4-chlorophenethyl)-1H-imidazole (inhibitor); 2-(1-Imidazol-1-yl-ethyl)-9H-carbazole (inhibitor); 4'-(1-(pyridin-4-yl)propyl)biphenyl-3-ol (inhibitor); 1-(4-iodobenzyl)-1H-imidazole (inhibitor); 1-(1-(4'-Ethylbiphenyl-4-yl)propyl)-1H-imidazole (inhibitor); 1-(3,4-difluorobenzyl)-1H-imidazole (inhibitor); 4-(4'-Fluoro-biphenyl-4-ylmethyl)pyridine (inhibitor); 1-Imidazol-1-ylmethylxanthen-9-one (inhibitor); 6-Pyridin-3-yl-naphthalen-2-ol (inhibitor); 4'-(Pyridin-4-ylmethyl)biphenyl-3,4-diamine (inhibitor); 1-(4-Bromobenzyl)-1H-imidazole (inhibitor); 5-[4-(Pyridin-4-ylmethyl)phenyl]-1H-indole (inhibitor); 3-(1-Chloro-7-methoxy-naphthalen-2-yl)-pyridine (inhibitor); 1-(4-fluorobenzyl)-1H-imidazole (inhibitor); 1-Ethyl-5-(imidazol-1-yl-phenyl-methyl)-1H-indole (inhibitor); 1-Imidazol-1-ylmethyl-4-nitro-xanthen-9-one (inhibitor); 4-Bromo-1-imidazol-1-ylmethyl-xanthen-9-one (inhibitor); 6-[4-(Pyridin-4-ylmethyl)phenyl]naphthalen-2-ol (inhibitor); 7-(1-(1H-imidazol-1-yl)ethyl)-9H-fluoren-2-ol (inhibitor)
Investigative: 4-[5-Bromo-indan-(1E)-ylidenemethyl]-pyridine (inhibitor); 4-((3',4'-Difluorobiphenyl-4-yl)methyl)pyridine (inhibitor); 1-(3-(4-fluorophenyl)propyl)-1H-imidazole (inhibitor); N-(4'-Isonicotinoylbiphenyl-3-yl)acetamide (inhibitor); 6-Pyridin-3-yl-3,4-dihydroquinoline-2(1H)-thione (inhibitor); 3-[4-Fluoro-indan-(1Z)-ylidenemethyl]-pyridine (inhibitor); 4-(4-(thiophen-2-yl)benzyl)pyridine (inhibitor); 6-(pyridin-3-yl)-2-naphthonitrile (inhibitor); 4'-(Pyridin-4-ylmethyl)biphenyl-4-amine (inhibitor); 4-(4-(thiophen-3-yl)benzyl)pyridine (inhibitor); 4'-(Pyridin-4-ylmethyl)biphenyl-3,4-diol (inhibitor); 4-Indan-(1Z)-ylidenemethyl-pyridine (inhibitor); 4-[(4'-Hydroxybiphenyl-4-yl)methyl]pyridine (inhibitor); 4-[5-Fluoro-indan-(1E)-ylidenemethyl]-pyridine (inhibitor); 5-[5-Fluoro-indan-(1E)-ylidenemethyl]-pyrimidine (inhibitor); 2,3,5,6-Tetrafluoro-4-pentafluorophenylazo-phenol (inhibitor); 4-((1H-imidazol-1-yl)methyl)benzonitrile (inhibitor); 4-[5-Fluoro-indan-(1Z)-ylidenemethyl]-pyridine (inhibitor); 4-[5-Bromo-indan-(1Z)-ylidenemethyl]-pyridine (inhibitor); 4-[5-Chloro-indan-(1Z)-ylidenemethyl]-pyridine (inhibitor); 4-[(3'-Hydroxybiphenyl-4-yl)methyl]pyridine (inhibitor); 3-(1-methyl-3,4-dihydronaphthalen-2-yl)-pyridine (inhibitor); 3-(1-ethyl-3,4-dihydronaphthalen-2-yl)-pyridine (inhibitor); 3-(6-methoxynaphthalen-2-yl)pyridine (inhibitor); 3-(6-methoxy-3,4-dihydronaphthalen-2-yl)pyridine (inhibitor); 3-Fluoro-4'-(pyridin-4-ylmethyl)biphenyl-4-ol (inhibitor); 3-(6-Ethoxy-naphthalen-2-yl)-pyridine (inhibitor); 4'-(Pyridin-4-ylmethyl)biphenyl-3-amine (inhibitor); 4-[5-Chloro-indan-(1E)-ylidenemethyl]-pyridine (inhibitor)

Function: Conversion of pregnenolone and progesterone to their 17- alpha-hydroxylated products and subsequently to dehydroepiandrosterone (DHEA) and androstenedione. Catalyzes both the 17-alpha-hydroxylation and the 17,20-lyase reaction. Involved in sexual development during fetal life and at puberty.
EC number: EC 1.14.14.19
Class: Paired donor oxygen oxidoreductase
Synonyms: Steroid 17-alpha-hydroxylase/17,20 lyase; P450c17; P450-C17; P450 17; CYPXVII; CYP17A1; CYP 17; 17 alpha-Hydroxylase/C17-20-lyase
Gene: CYP17A1
Target: Steroid 17-alpha-monooxygenase (S17AH)
